QUIZARTINIB
Homo sapiens, Probes & Drugs

Targets (75):
- MINK1 (misshapen like kinase 1): biochemical pActivity 5.8
- KIT (KIT proto-oncogene, receptor tyrosine kinase): inhibitor; biochemical pActivity 8.32
- PAK3 (p21 (RAC1) activated kinase 3): biochemical pActivity 5.37
- RET (ret proto-oncogene): inhibitor; biochemical pActivity 8.0
- SLK (STE20 like kinase): biochemical pActivity 5.65
- IRAK4 (interleukin 1 receptor associated kinase 4): biochemical pActivity 8.69
- CAMKK1 (calcium/calmodulin dependent protein kinase kinase 1): biochemical pActivity 5.32
- FLT1 (fms related receptor tyrosine kinase 1): biochemical pActivity 7.39
- PDGFRA (platelet derived growth factor receptor alpha): inhibitor; biochemical pActivity 7.96; cellular pActivity 7.38
- YES1 (YES proto-oncogene 1, Src family tyrosine kinase): biochemical pActivity 4.66
- MERTK (MER proto-oncogene, tyrosine kinase): biochemical pActivity 4.62
- AURKB (aurora kinase B): biochemical pActivity 6.5
- MAPK12 (mitogen-activated protein kinase 12): biochemical pActivity 5.1
- MAP4K5 (mitogen-activated protein kinase kinase kinase kinase 5): biochemical pActivity 6.36
- EPHA7 (EPH receptor A7): biochemical pActivity 5.48
- HIPK4 (homeodomain interacting protein kinase 4): biochemical pActivity 6.5
- RIPK2 (receptor interacting serine/threonine kinase 2): biochemical pActivity 5.29
- BLK (BLK proto-oncogene, Src family tyrosine kinase): biochemical pActivity 6.12
- TIE1 (tyrosine kinase with immunoglobulin like and EGF like domains 1): biochemical pActivity 5.5
- KDR (kinase insert domain receptor): biochemical pActivity 7.06; cellular pActivity 6.37
- FLT3 (fms related receptor tyrosine kinase 3): inhibitor; biochemical pActivity 8.8; cellular pActivity 7.88; drug target
- CDK19 (cyclin dependent kinase 19): biochemical pActivity 4.82
- HIPK3 (homeodomain interacting protein kinase 3): biochemical pActivity 4.7
- MYLK3 (myosin light chain kinase 3): biochemical pActivity 5.82
- LCK (LCK proto-oncogene, Src family tyrosine kinase): biochemical pActivity 5.62
- AXL (AXL receptor tyrosine kinase): biochemical pActivity 4.75
- ABL1 (ABL proto-oncogene 1, non-receptor tyrosine kinase): biochemical pActivity 6.04
- AURKC (aurora kinase C): biochemical pActivity 4.55
- LYN (LYN proto-oncogene, Src family tyrosine kinase): biochemical pActivity 5.13
- STK24 (serine/threonine kinase 24): biochemical pActivity 4.6
- CDK17 (cyclin dependent kinase 17): biochemical pActivity 4.68
- MYH10 (myosin heavy chain 10): biochemical pActivity 6.12
- PDGFRB (platelet derived growth factor receptor beta): inhibitor; biochemical pActivity 8.11
- CSF1R (colony stimulating factor 1 receptor): inhibitor; biochemical pActivity 7.92; drug target
- MAPK15 (mitogen-activated protein kinase 15): biochemical pActivity 6.57
- DDR1 (discoidin domain receptor tyrosine kinase 1): biochemical pActivity 7.09
- MAP3K19 (mitogen-activated protein kinase kinase kinase 19): biochemical pActivity 5.7
- RIPK1 (receptor interacting serine/threonine kinase 1): biochemical pActivity 6.05
- IRAK1 (interleukin 1 receptor associated kinase 1): biochemical pActivity 6.94
- SRPK1 (SRSF protein kinase 1): biochemical pActivity 4.66
- CCNH (cyclin H): biochemical pActivity 9.21; cellular pActivity 9.21
- STK10 (serine/threonine kinase 10): biochemical pActivity 5.36
- ITK (IL2 inducible T cell kinase): biochemical pActivity 4.66
- DDR2 (discoidin domain receptor tyrosine kinase 2): biochemical pActivity 6.16
- MAP3K7 (mitogen-activated protein kinase kinase kinase 7): biochemical pActivity 5.07
- NTRK2 (neurotrophic receptor tyrosine kinase 2): biochemical pActivity 6.21
- CDK7 (cyclin dependent kinase 7): biochemical pActivity 9.21; cellular pActivity 9.21
- CDKL2 (cyclin dependent kinase like 2): biochemical pActivity 4.96
- MAPK9 (mitogen-activated protein kinase 9): biochemical pActivity 5.05
- FLT4 (fms related receptor tyrosine kinase 4): biochemical pActivity 7.39
- MKNK2 (MAPK interacting serine/threonine kinase 2): biochemical pActivity 5.58
- CDK2 (cyclin dependent kinase 2): biochemical pActivity 4.7
- ZAP70 (zeta chain of T cell receptor associated protein kinase 70): biochemical pActivity 4.52
- CCNA1 (cyclin A1): biochemical pActivity 4.7
- EPHA3 (EPH receptor A3): biochemical pActivity 5.24
- MAPK14 (mitogen-activated protein kinase 14): biochemical pActivity 5.43
- MAP3K20 (mitogen-activated protein kinase kinase kinase 20): biochemical pActivity 5.06
- NTRK1 (neurotrophic receptor tyrosine kinase 1): biochemical pActivity 5.64
- NTRK3 (neurotrophic receptor tyrosine kinase 3): biochemical pActivity 6.26
- MAP4K4 (mitogen-activated protein kinase kinase kinase kinase 4): biochemical pActivity 5.6
- MYLK (myosin light chain kinase): biochemical pActivity 6.39
- TNIK (TRAF2 and NCK interacting kinase): biochemical pActivity 5.78
- CSNK1A1 (casein kinase 1 alpha 1): biochemical pActivity 4.77
- MUSK (muscle associated receptor tyrosine kinase): biochemical pActivity 6.0
- FRK (fyn related Src family tyrosine kinase): biochemical pActivity 5.75
- CDK18 (cyclin dependent kinase 18): biochemical pActivity 4.66
- RIPK3 (receptor interacting serine/threonine kinase 3): biochemical pActivity 6.21
- RPS6KA3 (ribosomal protein S6 kinase A3): biochemical pActivity 4.57
- EPHA6 (EPH receptor A6): biochemical pActivity 4.98
- TEK (TEK receptor tyrosine kinase): biochemical pActivity 4.96
- CDK16 (cyclin dependent kinase 16): biochemical pActivity 4.62
- CDK8 (cyclin dependent kinase 8): biochemical pActivity 4.68
- EPHB6 (EPH receptor B6): biochemical pActivity 5.92
- STK17A (serine/threonine kinase 17a): biochemical pActivity 4.57
- BMPR1B (bone morphogenetic protein receptor type 1B): biochemical pActivity 5.64
